Organism: Homo sapiens
Source: Enrichr library CCLE Proteomics 2020
Set type: proteins with high abundance in a cell line or tissue by mass spectrometry
Resource: https://portals.broadinstitute.org/ccle

Genes (440):
ABCA2, TRIM56, MAGEA4, NEFH, CACUL1, GTF2A2, B3GALNT2, MFN1, FBLN1, COL4A5, BFAR, COL6A2, RNF4, SLC25A16, RTCB, CHM, MMP2, ELOVL5, F5, TGFB1I1, NRP2, HIPK1, MAGT1, SLC2A8, OXLD1,
WNT5A, HMGXB3, MRC2, CGRRF1, BACE1, SORCS2, RNFT1, TFE3, ARHGAP31, GREM1, ERCC5, PIF1, MTSS2, OSTM1, FHOD3, CTHRC1, GPS2, CBFA2T2, SEC24B, RFTN1, PCYT1A, RAB19, SPPL2A, PRPSAP1, SLCO2A1,
COL5A1, COL4A2, CHGB, TGFBI, SLC8A1, B4GALNT1, KCP, MYH11, PCYT1B, PLA2G2D, FTL, ASB3, BNIP3, CACNA1A, SHANK1, GC, SDCBP, DKK3, ANKS3, MAP9, IFNAR2, TGFB1, ANXA6, IL37, GOPC,
CEMIP, YPEL5, FUT8, CLSTN2, PCDHB8, TMEM184B, TRIOBP, SBSN, TPM4, ATPAF2, PCDHGC3, TRAM2, PLEKHO2, MID2, ARHGAP30, PPP1R12C, NCAM1, DNAAF10, TMEM167A, DRAP1, FKBP14, HLA-B, AKNA, TTLL5, DCP2,
TGOLN2, FBXW8, RMDN2, IKBIP, PTPN9, SACK1A, RAPGEF2, TCL1B, BMAL1, FBN1, TTC3, CDK10, KCNH7, CRISPLD2, TPST1, PPP2R5B, INHBE, NT5C3B, CCDC102A, TPST2, PMEPA1, LTBP1, PDLIM4, MANBA, APOL2,
TREX1, NPTXR, CLMP, FSIP2, TECPR1, SDHAF2, DDX1, APOL1, HPCA, MFAP2, MVK, SLAIN1, GEMIN6, SLC9A6, LPCAT2, RTL8C, ACBD3, ZNF616, CTU1, MFGE8, NCALD, DDO, DSE, FSTL1, LAMA2,
APOL3, LIAT1, SPTA1, PRKCA, CTSF, DNAJC30, ALKBH5, CLTA, LMOD1, PALM2AKAP2, ALG3, DNAJB5, FICD, DLD, ANGPTL3, NAV1, USP13, G3BP2, GNG4, FIG4, RUNX2, CTDSP2, MYL6B, TICRR, RPSA,
PLG, MXRA7, SRPK2, MYH9, RIT1, SERPINF2, CHMP1A, HBD, EHD3, PLBD2, GNB4, GOLPH3, KDELR1, IFT20, UST, CLN5, BCLAF3, SERPINE1, GEMIN8, SOD2, STAM2, COL7A1, SNX33, P3H1, ARHGAP22,
CD82, PRKCG, ATP6V1G2, TIAM2, GPX3, B4GALT7, EME1, SCNN1B, F2, MPC1, METRNL, SGSM2, COL1A1, SPOCK1, B9D1, RUFY3, FBXO30, EDEM3, FTO, NFE2L3, MAP7D1, GBF1, MATN2, MTERF1, FAM177A1,
KMO, ASPHD2, ACP5, HPCAL1, IGF2, BRD10, TMOD2, DYM, P4HA1, TMEM161B, PPP1R12A, MYL9, MINK1, WASH6P, ARL5B, MOSPD1, MYH10, SLC38A10, COLEC11, QPCTL, BMAL2, USP31, UBE2J2, EVA1A, ATP11B,
GLG1, CHFR, CYB561A3, KCTD2, SLC46A3, GALNS, FAM234B, DNAJB4, CYLD, CLTCL1, ZEB1, MIGA2, DNAJC25, GIMAP2, SIDT2, OLFML2A, SCAPER, SOSTDC1, BTN3A1, UVRAG, PRPH, CCDC92, NHSL2, SEMA7A, FBLN2,
CALB2, XRCC4, PCDHB5, CCDC57, VAC14, EXOC3L4, CALR, SCARF2, GOLM2, TCTN1, DNTT, NRP1, PPP1R7, COPRS, MXRA5, FN1, FKBP7, LNP, LPIN1, TPM1, CCL5, USP10, DOCK3, ISL2, COL6A3,
IGFBP5, SNX9, KAT2A, PNKP, ADAMTS3, P4HA2, DNMBP, DPF3, F13A1, CHI3L1, COL4A1, LYPD1, ZSWIM8, DIS3L, ALPL, CDH4, COL2A1, MAGEA9, HGF, ARSI, TRAPPC2, SRF, NTM, DNAJB11, PGAP2,
SEC24A, CLEC3B, PPIC, SLC16A2, ARL4C, GOSR2, JMJD6, EDIL3, ZCCHC24, MCEE, ITIH4, VPS54, UNC45B, TNC, SPDL1, BOK, GLMP, FRMD6, CKAP2L, PPM1G, DNMT3B, MAGEC2, COLEC10, FXR1, SPATS2,
ZBED4, C4BPA, IST1, GLIS3, ZNF28, PLA2G15, LRRC17, CPA4, DPYSL3, FOXC2, LMAN2L, NEGR1, CNPY4, STARD3NL, PPP1R3A, CABLES1, GOLIM4, SUSD6, TLL1, CHST11, COL15A1, SIMC1, OSTC, SH3PXD2A, CNN3,
DCBLD1, CFDP1, ALOX5AP, GLT8D2, AP1S2, KPNA1, MAGEA8, ZMIZ1, DIPK1A, TYW2, MARCHF6, CABIN1, MMP9, IGFBP7, SEC23IP, SAMD9L, FBH1, PCSK1N, VIM, SPARC, CCDC80, HHIPL2, VAT1L, TSPAN9, LPXN,
TCF12, UBR1, IL32, METTL14, TMEM237, FAM171A1, HLTF, HTRA1, PXK, LRATD1, KDELR3, PWWP2B, MYL12A, HBEGF, KCTD5, RAB11FIP5, SMTN, SEC22B, SEC23A, MBTPS2, LOXL2, APOM, HEXB, TCTN2, TMEM231,
TIMP3, FAM171B, COL6A1, PTX3, MYLK, COMP, URI1, YIF1B, POSTN, THBS4, GLIPR1, SLC30A7, PYROXD2, PRSS23, TRIM72

Gene list: RERFLCSQ1 LUNG TenPx16
